Organism: Xenopus tropicalis
Source: Alliance of Genome Resources disease annotations
Evidence codes: IEA electronic annotation

Associated genes (39):
- apoe (apolipoprotein E): marker via orthology, IEA based on Apoe (Rno)
- srebf2 (sterol regulatory element binding transcription factor 2): marker via orthology, IEA based on Srebf2 (Rno)
- cat.2 (catalase, gene 2): marker via orthology, IEA based on CAT (Hsa)
- cfh (complement factor H): marker via orthology, IEA based on Cfh (Rno)
- fas (Fas cell surface death receptor): marker via orthology, IEA based on Fas (Rno)
- pak2 (p21 protein (Cdc42/Rac)-activated kinase 2): marker via orthology, IEA based on Pak2 (Rno)
- podxl (podocalyxin like): implicated via orthology, IEA based on Podxl (Rno)
- vim (vimentin): marker via orthology, IEA based on Vim (Rno)
- agt (angiotensinogen): marker via orthology, IEA based on Agt (Rno)
- il1b (interleukin 1 beta): implicated via orthology, IEA based on Il1b (Rno)
- cd36 (CD36 molecule (CD36 blood group)): marker via orthology, IEA based on Cd36 (Rno)
- cyp11a1 (cytochrome P450 family 11 subfamily A member 1): marker via orthology, IEA based on Cyp11a1 (Rno)
- cat (catalase, gene 1): marker via orthology, IEA based on CAT (Hsa)
- xdh (xanthine dehydrogenase): marker via orthology, IEA based on Xdh (Rno)
- ren (renin): marker via orthology, IEA based on Ren (Rno)
- cfhr5 (complement factor H related 5): marker via orthology, IEA based on Cfh (Rno)
- lrp2 (LDL receptor related protein 2): marker via orthology, IEA based on Lrp2 (Rno)
- cttn (cortactin): marker via orthology, IEA based on Cttn (Rno)
- nppa (natriuretic peptide A): marker via orthology, IEA based on Nppa (Rno)
- ace (angiotensin I converting enzyme): implicated via orthology, IEA based on Ace (Rno)
- baiap2 (BAI1-associated protein 2): marker via orthology, IEA based on Baiap2 (Rno)
- gata3 (GATA binding protein 3): implicated via orthology, IEA based on GATA3 (Hsa)
- cat.3 (catalase, gene 3): marker via orthology, IEA based on CAT (Hsa)
- pdpn (podoplanin): marker via orthology, IEA based on Pdpn (Rno)
- angpt1 (angiopoietin 1): marker via orthology, IEA based on Angpt1 (Rno)
- cd36l (CD36 molecule (thrombospondin receptor)-like): marker via orthology, IEA based on Cd36 (Rno)
- star (steroidogenic acute regulatory protein): marker via orthology, IEA based on Star (Rno)
- ptpru (protein tyrosine phosphatase receptor type U): marker via orthology, IEA based on Ptpru (Rno)
- mmp2 (matrix metallopeptidase 2): marker via orthology, IEA based on Mmp2 (Rno)
- f2 (coagulation factor II, thrombin): implicated via orthology, IEA based on F2 (Rno)
- LOC105946938 (interleukin-1 beta-like): implicated via orthology, IEA based on Il1b (Rno)
- nes (nestin): marker via orthology, IEA based on Nes (Rno)
- actr2 (ARP2 actin-related protein 2 homolog): marker via orthology, IEA based on Actr2 (Rno)
- gpx1 (glutathione peroxidase 1): marker via orthology, IEA based on GPX1 (Hsa)
- cd59 (CD59 molecule (CD59 blood group)): implicated via orthology, IEA based on Cd59b (Rno)
- edn1 (endothelin 1): marker via orthology, IEA based on Edn1 (Rno)
- nphs1 (NPHS1 nephrin): marker via orthology, IEA based on Nphs1 (Rno)
- ddit3 (DNA damage inducible transcript 3): marker via orthology, IEA based on Ddit3 (Rno)
- cyp27b1 (cytochrome P450 family 27 subfamily B member 1): implicated via orthology, IEA based on Cyp27b1 (Rno)

Further genes annotated to more specific terms (99):
- tns2 (tensin 2)
- scnn1b (sodium channel, non voltage gated 1 beta subunit)
- cfi (complement factor I)
- anxa5 (annexin A5)
- igfals (insulin like growth factor binding protein acid labile subunit)
- ctns (cystinosin, lysosomal cystine transporter)
- gapvd1 (GTPase activating protein and VPS9 domains 1)
- bglap (bone gamma-carboxyglutamate protein)
- scnn1a (sodium channel, non voltage gated 1 alpha subunit)
- pla2g7 (phospholipase A2 group VII)
- apoa1 (apolipoprotein A-I)
- nup133 (nucleoporin 133kDa)
- ece1 (endothelin converting enzyme 1)
- coq2 (coenzyme Q2 4-hydroxybenzoate polyprenyltransferase)
- gpam (glycerol-3-phosphate acyltransferase, mitochondrial)
- ednra (endothelin receptor type A)
- fat1 (FAT atypical cadherin 1)
- cpb2 (carboxypeptidase B2)
- nup107 (nucleoporin 107kDa)
- cfl1 (cofilin 1 (non-muscle))
- ppargc1a (PPARG coactivator 1 alpha)
- nr3c1 (nuclear receptor subfamily 3 group C member 1)
- gpx4 (glutathione peroxidase 4)
- kank2 (KN motif and ankyrin repeat domains 2)
- nup85 (nucleoporin 85kDa)
- smad1 (SMAD family member 1)
- arhgdia (Rho GDP dissociation inhibitor (GDI) alpha)
- sgpl1 (sphingosine-1-phosphate lyase 1)
- wt1 (WT1 transcription factor)
- XB5857568 (provisional ortholog of apolipoprotein A1)
- yrdc (yrdC N6-threonylcarbamoyltransferase domain containing)
- LOC116411671 (nuclear pore complex protein Nup160-like)
- mpv17 (mitochondrial inner membrane protein MPV17)
- apob (apolipoprotein B)
- cd2ap (CD2-associated protein)
- kat2a (K(lysine) acetyltransferase 2A)
- wdr4 (WD repeat domain 4)
- plce1 (phospholipase C epsilon 1)
- cmip (c-Maf inducing protein)
- itsn2 (intersectin 2)
- dgat1 (diacylglycerol O-acyltransferase 1)
- smarcal1 (SNF2 related chromatin remodeling annealing helicase 1)
- tbc1d9b (TBC1 domain family member 9B)
- sh3d21 (SH3 domain containing 21)
- osgep (O-sialoglycoprotein endopeptidase)
- lama5 (laminin subunit alpha 5)
- tbc1d9 (TBC1 domain family member 9)
- nos1 (nitric oxide synthase 1)
- wdr73 (WD repeat domain 73)
- lgals1.3 (lectin, galactoside-binding, soluble, 1, gene 3)
- lgals1.2 (lectin, galactoside-binding, soluble, 1, gene 2)
- nphs2 (NPHS2 podocin)
- vldlr (very low density lipoprotein receptor)
- coq8b (coenzyme Q8B)
- LOC101735026 (nuclear pore complex protein Nup160-like)
- tp53rk (TP53 regulating kinase)
- epo (erythropoietin)
- nfkbia (NFKB inhibitor alpha)
- LOC101730739 (sterol O-acyltransferase 2)
- a2mb (alpha-2-macroglobulin B)
- magi2 (membrane associated guanylate kinase, WW and PDZ domain containing 2)
- trpc6 (transient receptor potential cation channel, subfamily C, member 6)
- sod2 (superoxide dismutase 2)
- kat2b (K(lysine) acetyltransferase 2B)
- dgke (diacylglycerol kinase epsilon)
- serpinc1 (serpin peptidase inhibitor, clade C (antithrombin), member 1)
- lgals1 (lectin, galactoside-binding, soluble, 1, gene 1)
- alb (albumin)
- gon7 (GON7 subunit of KEOPS complex)
- gpx3 (glutathione peroxidase 3)
- coq6 (coenzyme Q6 monooxygenase)
- kirrel1 (kirre like nephrin family adhesion molecule 1)
- lipc (lipase C, hepatic type)
- cdkn1a (cyclin-dependent kinase inhibitor 1A)
- avil (advillin)
- acat1 (acetyl-CoA acetyltransferase 1)
- nos1ap (nitric oxide synthase 1 adaptor protein)
- daam2 (dishevelled associated activator of morphogenesis 2)
- stat6 (signal transducer and activator of transcription 6)
- ptpro (protein tyrosine phosphatase, receptor type O)
- alox5 (arachidonate 5-lipoxygenase)
- kirrel3 (kirre like nephrin family adhesion molecule 3)
- ptgs2 (prostaglandin-endoperoxide synthase 2)
- tnfrsf11b (tumor necrosis factor receptor superfamily member 11b)
- soat2 (sterol O-acyltransferase 2)
- kcnj1 (potassium inwardly rectifying channel subfamily J member 1)
- nup93 (nucleoporin 93kDa)
- nup205 (nucleoporin 205kDa)
- sh3kbp1 (SH3-domain kinase binding protein 1)
- coq8a (coenzyme Q8A)
- emp2 (epithelial membrane protein 2)
- scnn1g (sodium channel, non voltage gated 1 gamma subunit)
- kirrel2 (kirre like nephrin family adhesion molecule 2)
- lage3 (L antigen family member 3)
- tbc1d8 (TBC1 domain family member 8)
- ddc (dopa decarboxylase)
- ctsl (cathepsin L)
- tprkb (TP53RK binding protein)
- lgals1.4 (lectin, galactoside-binding, soluble, 1, gene 4)

Disease: nephrosis
A proteinuria that is characterized by the leaking of blood protein into the urine, swelling or edema, and degenerative lesions without inflammation.
Identifier: DOID:2527
Synonyms: nephroses
Parent terms: is a proteinuria
Child terms with annotated genes: hypoparathyroidism-deafness-renal disease syndrome (1); Galloway-Mowat syndrome (10); lipoid nephrosis (7); nephrotic syndrome (97)
